Organism: Drosophila melanogaster
Source: Alliance of Genome Resources disease annotations
Evidence codes: IEA electronic annotation

Associated genes (2):
- SA2 (Stromalin 2): implicated via orthology, IEA based on STAG1 (Hsa)
- SA1 (Stromalin 1): implicated via orthology, IEA based on STAG1 (Hsa)

Disease: autosomal dominant intellectual developmental disorder 47
An autosomal dominant intellectual developmental disorder that has material basis in heterozygous mutation in the STAG1 gene on chromosome 3q22.
Identifier: DOID:0080238
Synonyms: autosomal dominant mental retardation 47; INTELLECTUAL DISABILITY, AUTOSOMAL DOMINANT 47; MRD47; STAG1-RELATED CONDITION
Parent terms: is a autosomal dominant intellectual developmental disorder
